Organism: Mus musculus
Source: Alliance of Genome Resources disease annotations
Evidence codes: IEA electronic annotation; TAS traceable author statement

Associated genes (93):
- Tlr2 (toll-like receptor 2): marker via orthology, IEA based on TLR2 (Hsa)
- Tap1 (transporter 1, ATP-binding cassette, sub-family B (MDR/TAP)): implicated via orthology, IEA based on TAP1 (Hsa)
- Cx3cr1 (C-X3-C motif chemokine receptor 1): implicated via orthology, IEA based on CX3CR1 (Hsa)
- Kdr (kinase insert domain protein receptor): marker via orthology, IEA based on KDR (Hsa)
- Cfhr4 (complement factor H-related 4): marker via orthology, IEA based on CFH (Hsa)
- Stat4 (signal transducer and activator of transcription 4): implicated via orthology, IEA based on STAT4 (Hsa)
- Vdr (vitamin D (1,25-dihydroxyvitamin D3) receptor): implicated via orthology, IEA based on VDR (Hsa)
- Gstm6 (glutathione S-transferase, mu 6): marker via orthology, IEA based on GSTM1 (Hsa)
- Gstm1 (glutathione S-transferase, mu 1): marker via orthology, IEA based on GSTM1 (Hsa)
- Fcgr3 (Fc receptor, IgG, low affinity III): marker via orthology, IEA based on FCGR2A (Hsa)
- Apoe (apolipoprotein E): implicated via orthology, IEA based on APOE (Hsa)
- Nat1 (N-acetyl transferase 1): implicated via orthology, IEA based on NAT2 (Hsa)
- Il2 (interleukin 2): marker via orthology, IEA based on IL2 (Hsa)
- Adrb2 (adrenergic receptor, beta 2): marker via orthology, IEA based on ADRB2 (Hsa) | implicated via orthology, IEA based on ADRB2 (Hsa)
- Comt (catechol-O-methyltransferase): implicated via orthology, IEA based on COMT (Hsa)
- S100a7a (S100 calcium binding protein A7A): implicated, TAS (Tg(tetO-S100a7a)#Yus) PMID:21148126
- Anxa1 (annexin A1): marker via orthology, IEA based on ANXA1 (Hsa)
- Cfi (complement component factor i): marker via orthology, IEA based on CFI (Hsa)
- Clu (clusterin): marker via orthology, IEA based on CLU (Hsa)
- Dusp1 (dual specificity phosphatase 1): marker via orthology, IEA based on DUSP1 (Hsa)
- Il18 (interleukin 18): marker via orthology, IEA based on IL18 (Hsa)
- Igf1 (insulin-like growth factor 1): marker via orthology, IEA based on IGF1 (Hsa)
- Mbl2 (mannose-binding lectin (protein C) 2): implicated via orthology, IEA based on MBL2 (Hsa)
- Il25 (interleukin 25): marker via orthology, IEA based on IL25 (Hsa)
- Cat (catalase): marker via orthology, IEA based on CAT (Hsa)
- Gstp2 (glutathione S-transferase, pi 2): marker via orthology, IEA based on GSTP1 (Hsa)
- Sod2 (superoxide dismutase 2, mitochondrial): marker via orthology, IEA based on SOD2 (Hsa)
- Tnf (tumor necrosis factor): implicated via orthology, IEA based on TNF (Hsa)
- Il4 (interleukin 4): marker via orthology, IEA based on IL4 (Hsa)
- Tap2 (transporter 2, ATP-binding cassette, sub-family B (MDR/TAP)): implicated via orthology, IEA based on TAP2 (Hsa)
- Lta (lymphotoxin A): implicated via orthology, IEA based on LTA (Hsa)
- Tnfrsf1a (tumor necrosis factor receptor superfamily, member 1a): marker via orthology, IEA based on TNFRSF1A (Hsa)
- Ccr2 (C-C motif chemokine receptor 2): marker via orthology, IEA based on CCR2 (Hsa)
- Gba1 (glucosylceramidase beta 1): marker via orthology, IEA based on GBA1 (Hsa)
- Tgfb1 (transforming growth factor, beta 1): marker via orthology, IEA based on TGFB1 (Hsa) | implicated via orthology, IEA based on TGFB1 (Hsa)
- Gstk1 (glutathione S-transferase kappa 1): marker via orthology, IEA based on GSTK1 (Hsa)
- Gstp1 (glutathione S-transferase, pi 1): marker via orthology, IEA based on GSTP1 (Hsa)
- Nat2 (N-acetyltransferase 2 (arylamine N-acetyltransferase)): implicated via orthology, IEA based on NAT2 (Hsa)
- Epas1 (endothelial PAS domain protein 1): marker via orthology, IEA based on EPAS1 (Hsa)
- Bank1 (B cell scaffold protein with ankyrin repeats 1): implicated via orthology, IEA based on BANK1 (Hsa)
- C2 (complement C2): implicated via orthology, IEA based on C2 (Hsa)
- Fabp5 (fatty acid binding protein 5, epidermal): marker via orthology, IEA based on FABP5 (Hsa)
- Ppard (peroxisome proliferator activator receptor delta): implicated via orthology, IEA based on PPARD (Hsa)
- Hif1a (hypoxia inducible factor 1, alpha subunit): marker via orthology, IEA based on HIF1A (Hsa)
- Cast (calpastatin): implicated via orthology, IEA based on CAST (Hsa)
- Ager (advanced glycosylation end product-specific receptor): implicated via orthology, IEA based on AGER (Hsa)
- Gstm3 (glutathione S-transferase, mu 3): marker via orthology, IEA based on GSTM1 (Hsa)
- Il10 (interleukin 10): implicated via orthology, IEA based on IL10 (Hsa)
- Il3 (interleukin 3): marker via orthology, IEA based on IL3 (Hsa)
- Gstp3 (glutathione S-transferase pi 3): marker via orthology, IEA based on GSTP1 (Hsa)
- Itgb2 (integrin beta 2): implicated, TAS (Itgb2<tm1Bay>) PMID:8700894; TAS (Itgb2<tm1Bay>) PMID:12819024; TAS (Itgb2<tm2Bay>) PMID:12819024; 2 more
- Gstm2 (glutathione S-transferase, mu 2): marker via orthology, IEA based on GSTM1 (Hsa)
- Il13ra1 (interleukin 13 receptor, alpha 1): marker via orthology, IEA based on IL13RA1 (Hsa)
- Fcgr2b (Fc receptor, IgG, low affinity IIb): marker via orthology, IEA based on FCGR2A (Hsa)
- Vegfa (vascular endothelial growth factor A): implicated, TAS (Tg(KRT14-Vegfa)3Dtm) PMID:15100155 | marker via orthology, IEA based on VEGFA (Hsa) | implicated via orthology, IEA based on VEGFA (Hsa)
- Cyp1a1 (cytochrome P450, family 1, subfamily a, polypeptide 1): implicated via orthology, IEA based on CYP1A1 (Hsa)
- H2-Aa (histocompatibility 2, class II antigen A, alpha): implicated via orthology, IEA based on HLA-DQA1 (Hsa)
- Itgb1 (integrin beta 1 (fibronectin receptor beta)): implicated via orthology, IEA based on ITGB1 (Hsa)
- Crp (C-reactive protein, pentraxin-related): marker via orthology, IEA based on CRP (Hsa)
- H2-Ab1 (histocompatibility 2, class II antigen A, beta 1): implicated via orthology, IEA based on HLA-DQB1 (Hsa)
- Ctla4 (cytotoxic T-lymphocyte-associated protein 4): implicated via orthology, IEA based on CTLA4 (Hsa)
- Cfb (complement factor B): implicated via orthology, IEA based on CFB (Hsa)
- Il17a (interleukin 17A): implicated via orthology, IEA based on IL17A (Hsa)
- Alb (albumin): implicated via orthology, IEA based on ALB (Hsa)
- Ttc7 (tetratricopeptide repeat domain 7): implicated, TAS (Ttc7<fsn>) PMID:8406628
- Ccr5 (C-C motif chemokine receptor 5): marker via orthology, IEA based on CCR5 (Hsa)
- Icam1 (intercellular adhesion molecule 1): implicated via orthology, IEA based on ICAM1 (Hsa) | marker via orthology, IEA based on ICAM1 (Hsa)
- Cav1 (caveolin 1, caveolae protein): marker via orthology, IEA based on CAV1 (Hsa)
- Stat3 (signal transducer and activator of transcription 3): implicated, TAS (Tg(KRT5-Stat3*A661C*N663C)1Jdg) PMID:15592573 | implicated via orthology, IEA based on STAT3 (Hsa)
- Ptpn22 (protein tyrosine phosphatase, non-receptor type 22 (lymphoid)): implicated via orthology, IEA based on PTPN22 (Hsa)
- Cfh (complement component factor h): marker via orthology, IEA based on CFH (Hsa)
- Cdkn1a (cyclin dependent kinase inhibitor 1A): marker via orthology, IEA based on CDKN1A (Hsa)
- Eln (elastin): marker via orthology, IEA based on ELN (Hsa)
- Nampt (nicotinamide phosphoribosyltransferase): marker via orthology, IEA based on NAMPT (Hsa)
- Ccl20 (C-C motif chemokine ligand 20): marker via orthology, IEA based on CCL20 (Hsa)
- Cd40 (CD40 antigen): implicated via orthology, IEA based on CD40 (Hsa)
- Psmb9 (proteasome (prosome, macropain) subunit, beta type 9 (large multifunctional peptidase 2)): implicated via orthology, IEA based on PSMB9 (Hsa)
- Ccr6 (C-C motif chemokine receptor 6): marker via orthology, IEA based on CCR6 (Hsa)
- Nat3 (N-acetyltransferase 3): implicated via orthology, IEA based on NAT2 (Hsa)
- Arpc4 (actin related protein 2/3 complex, subunit 4): implicated, TAS (Arpc4<tm1c(EUCOMM)Wtsi>) PMID:29113991
- Tnfrsf1b (tumor necrosis factor receptor superfamily, member 1b): implicated via orthology, IEA based on tnfrsf1b (Dre)
- Tlr4 (toll-like receptor 4): marker via orthology, IEA based on TLR4 (Hsa)
- Alox12 (arachidonate 12-lipoxygenase): marker via orthology, IEA based on ALOX12 (Hsa)
- Rbp4 (retinol binding protein 4, plasma): marker via orthology, IEA based on RBP4 (Hsa)
- Sptlc2 (serine palmitoyltransferase, long chain base subunit 2): implicated, TAS (Sptlc2<tm1Yhir>) PMID:23633022
- Mki67 (antigen identified by monoclonal antibody Ki 67): marker via orthology, IEA based on MKI67 (Hsa)
- Gstt1 (glutathione S-transferase, theta 1): marker via orthology, IEA based on GSTT1 (Hsa)
- Flt1 (FMS-like tyrosine kinase 1): marker via orthology, IEA based on FLT1 (Hsa)
- Il23r (interleukin 23 receptor): implicated via orthology, IEA based on IL23R (Hsa)
- Cadm2 (cell adhesion molecule 2): implicated via orthology, IEA based on CADM2 (Hsa)
- Il13 (interleukin 13): implicated via orthology, IEA based on IL13 (Hsa)
- Irak1 (interleukin-1 receptor-associated kinase 1): marker via orthology, IEA based on IRAK1 (Hsa)
- Il20 (interleukin 20): implicated via orthology, IEA based on IL20 (Hsa)

Shown not to apply (1):
- Itgb2 : not implicated, TAS PMID:12819024

Further genes annotated to more specific terms (25):
H2-K1 H2-T23 H2-M10.2 H2-D1 Card14 Mmp1b Il36rn H2-M10.4 H2-Q7 H2-Q6 H2-Q8 Traf3ip2 Mmp3 H2-Q2 Pecam1 H2-Q4 H2-Q10 Ap1s3 H2-L H2-Q1 H2-M2 H2-M3 Ccl4 H2-M10.1 Mmp1a

Disease: psoriasis
A skin disease that is characterized by patches of thick red skin and silvery scales.
Identifier: DOID:8893
Synonyms: palmoplantaris pustulosis; PALMOPLANTAR PUSTULOSIS; Psoriases; pustular psoriasis 2; pustular psoriasis of palms and soles; pustulosis of palms and soles
Parent terms: is a autoimmune disease of skin and connective tissue; is a primary immunodeficiency disease; is a Papulosquamous Skin Diseases
Child terms with annotated genes: pustular psoriasis 14 (1); psoriasis 2 (1); psoriasis 7 (1); psoriasis 15 (1); psoriasis 1 (16); psoriasis 13 (1); pustulosis of palm and sole (2); psoriatic arthritis (15)
